STK17B (serine/threonine kinase 17b)
Homo sapiens, KEA3, prePPI library

Content: binding partners predicted by PrePPI

Interacting proteins (376):
CLK1, TP53, TXK, FAS, MARK2, BTK, HCLS1, SRPK1, CDK8, DUSP10, UBAC2, CCND2, MAP3K20, GSK3A, BIRC2, CSNK2A3, STK38L, DDX3X, PLS3, CHEK1, BMPR1B, TRIO, STAT5B, SH2D1A, RAD23B,
MAPK9, HDAC1, SCAMP3, APP, TP53BP2, PAK4, HIPK1, EGFR, NEK9, DEDD, BUB1B, SGK3, CUL4A, RPS6KA4, PTEN, WBP11, GRK2, CCNT2, IRAK4, CSNK1A1, TRAF5, GRK5, MYLK, SIRT1, CAMK1,
CD5, AURKA, TGFBR1, IKBKE, CHEK2, RIPK3, MAP4K4, FGR, SUMO2, GAK, CSNK2A1, TRIM28, STAT5A, SOCS3, CDC50A, STAT1, TAOK3, PELI1, PAK3, DAPK1, LRRK2, FYB1, STK3, PRKG1, ITSN1,
SON, RPS3A, CUL1, CDK4, TRAF6, ITGA4, NCSTN, LATS1, MAP2K7, ELAVL1, PRKCA, ILK, MALT1, RPS24, HIPK3, RPS6KA1, HIPK2, CDK5, ARHGEF2, ZAP70, MAP3K7, MSN, PAK1, VRK1, PRKD3,
NEK2, PPP1R12A, STK11, CAMK4, CDK2, MAPK8, PRKACA, MAP2K1, CDK14, CDK3, MAP2K2, ARHGAP4, DAPK3, CDK11B, NBN, YWHAH, MAPK12, TRAF3, CASP6, CSNK1E, GNA13, GTF2B, MDN1, FRK, CASP8,
TGFBR2, SRPK2, EP300, CCND1, NRBP1, DYRK1A, MAP2K6, ATXN2L, ARHGEF6, RYK, CSNK2A2, CCNG1, ABI1, STK38, TRIB3, IKBKB, IL7R, CASP3, STK17B, TERF1, TOX4, B2M, CTR9, PLK1, ANKRD28,
TAOK1, MAP4K5, PAK2, TNK2, CDKN2C, CDK17, YWHAZ, PRKACB, PPP2CA, MKNK1, ZEB2, ACAP2, BARD1, LYN, ATM, PLCG2, HCK, CDK13, COPB1, EIF2AK3, MAP4K3, CHUK, RAB27A, DAPK2, SRC,
CREB1, CLK3, NFKBIA, ACVR1, KSR2, LIMK2, PIK3R4, CASP10, TEC, SQSTM1, NEK7, CDKN1B, CCND3, FAF2, TRAF1, CDK11A, STK26, PTPRC, CCNE1, CASP8AP2, RPS6KB2, PDPK2P, MAST3, NOTCH2, FGFR2,
RASA1, GRB2, KALRN, FYN, CAB39, ROCK1, CSK, KCNIP2, CAMKK2, PRKAR2A, MAPKAPK2, MAPRE1, PPP3R1, LCK, ERN1, PRKG2, MAP4K2, MAP3K11, PDPK1, ARAF, PRKD1, CDK1, YWHAB, PRKCI, JAK3,
PIM1, REV3L, MAP3K10, CCNT1, RPL27A, PLK3, JAK2, STK24, YWHAQ, ANKRD44, RPS6KB1, BRCA1, AKT3, PKN1, GIT2, PSMD10, SYK, ITK, RIPK1, IRAK1, PKMYT1, MAP2K3, PRKCD, CASK, RPS6KA5,
ITCH, ULK2, GNAI2, PRKCE, HNRNPA2B1, CFLAR, EZR, MAPK11, LATS2, PKN2, SCYL2, MAPK14, PRKCH, GSK3B, AKT1, LPAR6, NEK6, STK17A, PRKCB, PLK2, CCNYL1, MAP3K13, MAP3K4, MAP3K8, CUL2,
CLK4, CDK6, CCNC, MAPK3, RAC1, STK25, YES1, BCL3, MAPK15, PRKAA1, MAP2K4, STAT3, SFN, LIMK1, ETS1, SLC2A1, BMPR2, CCNB1, RHOA, ARRB2, CCNY, CIT, MAP3K1, FEM1B, MAPK6,
CTNNB1, CUL3, SH3KBP1, EIF2AK2, AFMID, PTPN11, PRP4K, MAP3K5, CAMK2D, VAV1, MAPKAPK5, ABL1, XIAP, GNB1, RAF1, MAP4K1, SGK1, CCNA2, PRKCQ, CDKN2A, NOTCH1, HNRNPK, STK4, RNASEL, CDK7,
ECT2, SLK, MARK3, MAPK8IP3, ABL2, RPS6KA2, ERBB2, TRIB1, BCLAF1, BIRC3, ROCK2, FES, MAP3K2, MACF1, YWHAE, MAP3K3, MAP3K14, RPS6KA3, JAK1, CCNL1, MAPK1, SIK1, WEE1, BCL10, SMAD3,
PXK, NFKB1, SIN3A, DYRK2, CHP1, BRAF, PDGFRB, RIPK2, LRRK1, SKAP2, SMC3, PHKG2, CDK9, PRKAB1, PPP2R5C, PTK2, VAV3, ERN2, BMX, SGK2, KIT, FEM1C, SNRK, CSNK1D, OXSR1,
PTK2B
